Compound: VIP
Organism: Homo sapiens
Source: Probes & Drugs

Targets (6):
- VIPR1 (vasoactive intestinal peptide receptor 1): agonist; biochemical pActivity 9.0
- VIP (vasoactive intestinal peptide): biochemical pActivity 8.77
- ADCYAP1R1 (ADCYAP receptor type I): agonist; biochemical pActivity 6.4
- VIPR2 (vasoactive intestinal peptide receptor 2): agonist; biochemical pActivity 8.4
- ADCYAP1 (adenylate cyclase activating polypeptide 1): biochemical pActivity 6.55
- SCTR (secretin receptor): agonist, partial agonist; biochemical pActivity 5.4
